GO term: vitamin D3 biosynthetic process
Species: Mus musculus
Database: Gene Ontology annotations
Description: The chemical reactions and pathways resulting in the formation of vitamin D3.
Identifier: GO:1901755
Synonyms: calciol anabolism; calciol biosynthesis; calciol biosynthetic process; calciol formation; calciol synthesis; cholecalciferol biosynthesis
Parent terms: is a vitamin D biosynthetic process; is a polyol biosynthetic process
Aspect: biological process
Evidence codes: IDA direct assay; IEA electronic annotation; ISO sequence orthology; ISS sequence or structural similarity

Genes annotated directly (5):
- Cyp24a1 (cytochrome P450, family 24, subfamily a, polypeptide 1): involved in, IEA
- Cyp27a1 (cytochrome P450, family 27, subfamily a, polypeptide 1): involved in, ISS; IEA; ISO
- Cyp27b1 (cytochrome P450, family 27, subfamily b, polypeptide 1): involved in, IDA PMID:15972816; IEA; ISO
- Cyp2r1 (cytochrome P450, family 2, subfamily r, polypeptide 1): involved in, IEA; ISO
- Cyp3a13 (cytochrome P450, family 3, subfamily a, polypeptide 13): involved in, IEA
